Phenotype: short double cone cell
Species: Danio rerio
Database: ZFIN single-gene phenotypes, by affected structure or process
Description: Retinal cone cell with a shorter outer segment that form pairs with the long double cone cell as part of the retinal cone mosaic pattern.   The short double cone cell is positioned immediately adjacent to the short single cone cell and is sensitive to green light.  The double cone cells have membrane projections at the level of the lobed nucleus.
Identifier: ZFA:0005946
Synonyms: green-sensitive cone
Parent terms: is a retinal cone cell
Aspect: zebrafish anatomy

Genes whose perturbation gives this phenotype (10):
- dync1li1 (dynein, cytoplasmic 1, light intermediate chain 1): (cone photoreceptor outer segment disorganized) dync1li1<he2/he2> (AB) ZDB-PUB-230123-3; (cone photoreceptor outer segment sparse) dync1li1<he2/he2> (AB) ZDB-PUB-230123-3
- hes4 (hes family bHLH transcription factor 4): (cone photoreceptor outer segment morphology) her9<uky2/uky2>; ucd1Tg ZDB-PUB-200711-8
- ift74 (intraflagellar transport 74): (decreased distribution) ift74<ouc2031/ouc2031> ZDB-PUB-210911-10; (cell body decreased length) ift74<ouc2031/ouc2031> ZDB-PUB-210911-10; (decreased amount) ift74<ouc2031/ouc2031> ZDB-PUB-210911-10
- ift88 (intraflagellar transport 88 homolog): (decreased amount) ift88<tz288/tz288> ZDB-PUB-210911-10; (cell body decreased length) ift88<tz288/tz288> ZDB-PUB-210911-10
- kif3a (kinesin family member 3A): (cell body decreased length) kif3a<ouc2004/ouc2004> ZDB-PUB-210911-10; (decreased amount) kif3a<ouc2004/ouc2004> ZDB-PUB-210911-10
- nrl (neural retina leucine zipper): (cone photoreceptor outer segment mislocalised) nrl<hzu16/hzu16>; kj2Tg ZDB-PUB-220305-14; (cone photoreceptor outer segment mislocalised) nrl<hzu16/hzu16> ZDB-PUB-220305-14; (cone photoreceptor outer segment increased amount) nrl<hzu16/hzu16> ZDB-PUB-220305-14
- pdx1 (pancreatic and duodenal homeobox 1): (decreased distribution) pdx1<sa280/sa280> ZDB-PUB-211202-10; (cone photoreceptor outer segment spatial pattern) pdx1<sa280/sa280> ZDB-PUB-211202-10; (decreased amount) pdx1<sa280/sa280> ZDB-PUB-211202-10; 1 more
- pomt1 (protein-O-mannosyltransferase 1): (photoreceptor outer segment disorganized) pomt1<sa14667/sa14667> (AB) ZDB-PUB-240126-13; (decreased distribution) pomt1<sa14667/sa14667> (AB) ZDB-PUB-240126-13
- ttll11 (tubulin tyrosine ligase-like family, member 11): (disorganized) ttll11<zf3547/zf3547> ZDB-PUB-210528-2; (photoreceptor cell cilium structure) ttll11<zf3547/zf3547> ZDB-PUB-210528-2; (spatial pattern) ttll11<zf3547/zf3547> ZDB-PUB-210528-2
- vps16 (VPS16 core subunit of CORVET and HOPS complexes): (cytoplasm increased distribution) vps16<wsu4/wsu4> (AB) ZDB-PUB-240713-22
